Organism: Dictyostelium discoideum
Source: Gene Ontology annotations
Aspect: molecular function
Evidence codes: IBA biological aspect of ancestor; IEA electronic annotation

Genes annotated directly (1):
- DDB_G0269890 (hypothetical protein): enables, IEA; IBA

GO term: NAD(P)HX epimerase activity
Catalysis of the reactions: (6R)-NADHX = (6S)-NADHX and (6R)-NADPHX = (6S)-NADPHX.
Identifier: GO:0052856
Parent terms: is a racemase and epimerase activity
